# abnormal ocular fundus morphology

Organism: Mus musculus
Source: Mouse Genome Informatics, Mammalian Phenotype annotations of single-gene genotypes
Further genes annotated only to more specific terms: 1258

any structural anomaly of the posterior concave interior of the eye, consisting of the retina, the choroid, the posterior segment of the sclera, the optic disk, and blood vessels, visible by an ophthalmoscope

Genes whose perturbation gives this phenotype (42):
- Rgsc921: Rgsc921/Rgsc921<+>
- Pde6b (phosphodiesterase 6B, cGMP, rod receptor, beta polypeptide): Pde6b<atrd2>/Pde6b<atrd2> PMID:16123450; Pde6b<atrd1>/Pde6b<tm1Eye> PMID:23946405; Pde6b<rd1>/Pde6b<rd1> PMID:16123450
- tmgc25: tmgc25/tmgc25
- Ctnna1 (catenin alpha 1): Ctnna1<Tvrm5>/Ctnna1<Tvrm5> PMID:26691986
- tmgc22: tmgc22/tmgc22
- Ttll5 (tubulin tyrosine ligase-like family, member 5): Ttll5<tm1.1N>/Ttll5<tm1.1N> PMID:27162334
- Prkcq (protein kinase C, theta): Prkcq<tm1Litt>/Prkcq<tm1Litt> PMID:26978024; Prkcq<rpea1>/Prkcq<rpea1> PMID:26978024
- Vldlr (very low density lipoprotein receptor): Vldlr<tm1Her>/Vldlr<tm1Her> PMID:12972764
- Slc4a7 (solute carrier family 4, sodium bicarbonate cotransporter, member 7): Slc4a7<tm1Krtz>/Slc4a7<tm1Krtz> PMID:12808454
- Aey30: Aey30/?
- Cacna1f (calcium channel, voltage-dependent, alpha 1F subunit): Cacna1f<nob9>/Cacna1f<nob9> PMID:30445045; Cacna1f<nob9>/Y PMID:30445045
- Slc24a5 (solute carrier family 24, member 5): Slc24a5<tm1Lex>/Slc24a5<tm1Lex> PMID:18424845
- Prph2 (peripherin 2): Prph2<tm1.1Itl>/Prph2<+> PMID:25001182; Prph2<tm1.1Itl>/Prph2<tm1.1Itl> PMID:25001182; Prph2<Rd2>/Prph2<+> PMID:25001182; 3 more
- Rbp4 (retinol binding protein 4, plasma): Rbp4<tm2Zhel>/Rbp4<tm2Zhel> PMID:26974396
- Rho (rhodopsin): Rho<tm2.1Kpal>/Rho<tm2.1Kpal> PMID:23221340
- tmgc29: tmgc29/tmgc29
- Pitx3 (paired-like homeodomain transcription factor 3): Pitx3<ak>/Pitx3<ak> PMID:4970465
- Pde6a (phosphodiesterase 6A, cGMP-specific, rod, alpha): Pde6a<nmf282>/Pde6a<nmf282> PMID:18849587; Pde6a<tvrm58>/Pde6a<tvrm58> PMID:22183357
- Crb1 (crumbs family member 1, photoreceptor morphogenesis associated): Crb1<rd8>/Crb1<rd8> PMID:12915475
- Gpr143 (G protein-coupled receptor 143): Gpr143<tm1Inc>/Y PMID:11092754
- Rp1 (retinitis pigmentosa 1 (human)): Rp1<tm1Jnz>/Rp1<tm1Jnz> PMID:11960024; Rp1<tvrm64>/Rp1<tvrm64> PMID:21052544
- Mitf (melanogenesis associated transcription factor): Mitf<Mi-H>/Mitf<Rorp> PMID:11929848
- Syne2 (spectrin repeat containing, nuclear envelope 2): Syne2<cpfl8-2J>/Syne2<cpfl8-2J>; Syne2<cpfl8-3J>/Syne2<cpfl8-3J>
- Lama1 (laminin, alpha 1): Lama1<nmf223>/Lama1<nmf223> PMID:20048158; Lama1<nmf223>/Lama1<tm1.1Olf> PMID:20048158
- Rxra (retinoid X receptor alpha): Rxra<tm1.1Pcn>/Rxra<tm1.1Pcn> PMID:19255444
- Trp53 (transformation related protein 53): Trp53<tm1Tyj>/Trp53<tm1Tyj> PMID:10393064
- Sptssb (serine palmitoyltransferase, small subunit B): Sptssb<Tvrm122>/Sptssb<Tvrm122> PMID:26438849; Sptssb<Tvrm122>/Sptssb<+> PMID:26438849
- Gt(ROSA)26Sor (gene trap ROSA 26, Philippe Soriano): Gt(ROSA)26Sor<tm1(SRF/VP16)Antu>/Gt(ROSA)26Sor<+> PMID:21552476; Gt(ROSA)26Sor<tm1(SRF/VP16)Antu>/Gt(ROSA)26Sor<tm1(SRF/VP16)Antu> PMID:21552476
- Impg2 (interphotoreceptor matrix proteoglycan 2): Impg2<em1Visu>/Impg2<em1Visu> PMID:32265257
- Mfrp (membrane frizzled-related protein): Mfrp<rdx>/Mfrp<rdx> PMID:21810984
- Clcn2 (chloride channel, voltage-sensitive 2): Clcn2<nmf289>/Clcn2<nmf289> PMID:28859131
- C1qtnf5 (C1q and tumor necrosis factor related protein 5): C1qtnf5<tm1.1Itl>/C1qtnf5<+> PMID:21349921
- Slc4a5 (solute carrier family 4, sodium bicarbonate cotransporter, member 5): Slc4a5<tvrm77>/Slc4a5<tvrm77> PMID:35216333
- Rs1 (retinoschisis (X-linked, juvenile) 1 (human)): Rs1<tmgc1>/Rs1<tmgc1> PMID:16088326
- Crx (cone-rod homeobox): Crx<tvrm65>/Crx<tvrm65> PMID:21052544
- Cx3cr1 (C-X3-C motif chemokine receptor 1): Cx3cr1<tm1Litt>/Cx3cr1<tm1Litt> PMID:29669747
- Lpcat1 (lysophosphatidylcholine acyltransferase 1): Lpcat1<rd11>/Lpcat1<rd11> PMID:20713727; Lpcat1<rd11-2J>/Lpcat1<rd11-2J> PMID:20713727
- Bbs4 (Bardet-Biedl syndrome 4): Bbs4<Gt1Nk>/Bbs4<Gt1Nk> PMID:16794820
- Adamtsl4 (ADAMTS-like 4): Adamtsl4<tvrm267>/Adamtsl4<tvrm267> PMID:26405179
- Rpgr (retinitis pigmentosa GTPase regulator): Rpgr<Rd9>/Rpgr<Rd9> PMID:11853768; Rpgr<Rd9>/Y PMID:11853768; Rpgr<tm1Tili>/Rpgr<tm1Tili> PMID:27162334
- Rom1 (rod outer segment membrane protein 1): Rom1<Rgsc1156>/Rom1<+> PMID:20300562
- Cnga1 (cyclic nucleotide gated channel alpha 1): Cnga1<m1Mhda>/Cnga1<m1Mhda> PMID:36115851

Identifier: MP:0002864
Synonyms: abnormal fundus oculus
Parent terms: is a abnormal posterior eye segment morphology
Child terms with annotated genes: abnormal retina morphology (1263); abnormal optic disk morphology (82)
